# wnt signaling pathway

Organism: Homo sapiens
Source: Harmonizome dataset GO Biological Process Annotations 2015
Set type: biological process

The series of molecular signals initiated by binding of a Wnt protein to a frizzled family receptor on the surface of the target cell and ending with a change in cell state. (Gene Ontology, GO_0016055)

Genes (233):
ARL6, CTR9, DRD2, ROR2, WNT10A, HHEX, FZD2, DACT1, CPE, PITX2, XIAP, DACT3, CCDC88C, FGF8, CELSR1, CCNE1, WNT7A, PSEN1, TNKS, SHH, DISC1, AMER3, FZD6, KREMEN2, RSPO2,
MESD, NKX2-5, UBE2B, NXN, GSK3B, STK11, VRK3, LGR6, DVL1, NLK, TAX1BP3, SFRP2, LRP4, GATA4, FZD8, MACF1, AXIN2, PTPRU, WNT6, CSNK1A1, TNKS2, LEO1, SOX4, WLS, TNIK,
TCF7, ZNRF3, WNT5B, GRHL3, TLE4, LDB1, VRK2, CSNK1G3, BRD7, ZBTB33, CRIPTO, CDC73, APC, TMEM198, PRKAA1, NDP, MYH6, DIXDC1, WNT7B, DDB1, CTHRC1, RYR2, CELSR2, RYK, RNF43,
HIC1, APCDD1, PPM1A, TLE3, VRK1, WNT16, SENP2, AMOTL1, SFRP4, CALCOCO1, DKK2, SDC1, CDK14, LZTS2, TBL1X, SMO, CHD8, CUL3, CSNK1G1, FZD5, DAB2, HBP1, FRZB, TCF7L2, KLHL12,
HMGXB4, USP34, FERMT2, TRABD2B, SKIC8, PLCG2, CSNK2B, CCND1, FBXW4, TBL1XR1, CSNK1D, CDC42, WNT1, FZD1, FRAT2, FRAT1, LGR4, PYGO1, GATA3, WNT2B, DRAXIN, NKD1, INVS, WWOX, STRN,
FBXW11, FZD9, APC2, MARK2, PIAS4, TBXT, MAGI2, DVL2, NDRG2, BTRC, MARK1, LRRFIP2, LRP6, PRKAA2, LEF1, ETV2, FZD3, FZD10, GRK6, SFRP5, WIF1, SPIN1, CSNK2A1, WNT5A, PORCN,
TGFB1I1, DKK3, MITF, CELA1, FZD4, FZD7, SNAI2, TMEM88, WNT11, MED12, WNT8B, CD24, CSNK1A1L, DKK1, CYLD, RTF1, WNT9A, CSNK2A2, RARG, AMER1, BCL9, ZRANB1, SOX17, VANGL2, PYGO2,
CCNY, PTEN, SOST, NKD2, BCL9L, PTK7, KDM6A, GSK3A, AMOTL2, PLPP3, AMER2, NHERF1, RNF146, RNF138, CPZ, KREMEN1, WNT9B, PROP1, DVL3, CSNK1G2, MCC, SFRP1, WNT8A, WNT3A, RSPO1,
WNT10B, DDIT3, RAC1, TLE5, RSPO3, CTNNBIP1, SOSTDC1, HOXB9, ZBED3, OTULIN, WNT2, TLE1, CDH3, GRK5, CTNNB1, TCF7L1, MYC, VAX2, LRP5L, CD44, MYOC, DKK4, TLE2, WNT4, CTNND1,
LRP5, CCN4, TRABD2A, RSPO4, NPHP3, WNT3, AXIN1, PAF1

Link: http://amigo.geneontology.org/amigo/term/GO:0016055
